# Huntington disease

Organism: Homo sapiens
Source: Harmonizome dataset PANTHER Pathways
Set type: pathway
Association: protein-pathway associations from curated pathways
Measurement: association by literature curation

Genes (113):
- ACTA1 (actin alpha 1, skeletal muscle)
- ACTA2 (actin alpha 2, smooth muscle)
- ACTB (actin beta)
- ACTBL2 (actin beta like 2)
- ACTC1 (actin alpha cardiac muscle 1)
- ACTG1 (actin gamma 1)
- ACTG2 (actin gamma 2, smooth muscle)
- ACTR2 (actin related protein 2)
- AKT1 (AKT serine/threonine kinase 1)
- AKT2 (AKT serine/threonine kinase 2)
- AKT3 (AKT serine/threonine kinase 3)
- AP2A1 (adaptor related protein complex 2 subunit alpha 1)
- AP2A2 (adaptor related protein complex 2 subunit alpha 2)
- APAF1 (apoptotic peptidase activating factor 1)
- ARF1 (ARF GTPase 1)
- ARF3 (ARF GTPase 3)
- ARF4 (ARF GTPase 4)
- ARF5 (ARF GTPase 5)
- ARF6 (ARF GTPase 6)
- ARFIP2 (ARF interacting protein 2)
- ARL1 (ARF like GTPase 1)
- ARL4A (ARF like GTPase 4A)
- ARL4C (ARF like GTPase 4C)
- ARL4D (ARF like GTPase 4D)
- ARPC1A (actin related protein 2/3 complex subunit 1A)
- ARPC1B (actin related protein 2/3 complex subunit 1B)
- ARPC5 (actin related protein 2/3 complex subunit 5)
- ARPC5L (actin related protein 2/3 complex subunit 5 like)
- BDNF (brain derived neurotrophic factor)
- CAPN1 (calpain 1)
- CAPN10 (calpain 10)
- CAPN11 (calpain 11)
- CAPN12 (calpain 12)
- CAPN2 (calpain 2)
- CAPN3 (calpain 3)
- CAPN5 (calpain 5)
- CAPN6 (calpain 6)
- CAPN7 (calpain 7)
- CAPN9 (calpain 9)
- CAPNS1 (calpain small subunit 1)
- CAPNS2 (calpain small subunit 2)
- CASP3 (caspase 3)
- CASP8 (caspase 8)
- CLTB (clathrin light chain B)
- CREBBP (CREB binding lysine acetyltransferase)
- CYC1 (cytochrome c1)
- DCTN1 (dynactin subunit 1)
- DLG4 (discs large MAGUK scaffold protein 4)
- DNAH3 (dynein axonemal heavy chain 3)
- DNAH5 (dynein axonemal heavy chain 5)
- DNAH7 (dynein axonemal heavy chain 7)
- DNAH8 (dynein axonemal heavy chain 8)
- DNAI2 (dynein axonemal intermediate chain 2)
- DNAL4 (dynein axonemal light chain 4)
- DYNC1H1 (dynein cytoplasmic 1 heavy chain 1)
- DYNC1I1 (dynein cytoplasmic 1 intermediate chain 1)
- DYNC1I2 (dynein cytoplasmic 1 intermediate chain 2)
- DYNC1LI1 (dynein cytoplasmic 1 light intermediate chain 1)
- DYNC1LI2 (dynein cytoplasmic 1 light intermediate chain 2)
- DYNC2H1 (dynein cytoplasmic 2 heavy chain 1)
- DYNLL1 (dynein light chain LC8-type 1)
- DYNLL2 (dynein light chain LC8-type 2)
- EP300 (EP300 lysine acetyltransferase)
- FOS (Fos proto-oncogene, AP-1 transcription factor subunit)
- GAPDH (glyceraldehyde-3-phosphate dehydrogenase)
- GRIK1 (glutamate ionotropic receptor kainate type subunit 1)
- GRIK2 (glutamate ionotropic receptor kainate type subunit 2)
- GRIK3 (glutamate ionotropic receptor kainate type subunit 3)
- GRIK4 (glutamate ionotropic receptor kainate type subunit 4)
- GRIK5 (glutamate ionotropic receptor kainate type subunit 5)
- GRIN1 (glutamate ionotropic receptor NMDA type subunit 1)
- GRIN2A (glutamate ionotropic receptor NMDA type subunit 2A)
- GRIN2B (glutamate ionotropic receptor NMDA type subunit 2B)
- GRIN2C (glutamate ionotropic receptor NMDA type subunit 2C)
- GRIN2D (glutamate ionotropic receptor NMDA type subunit 2D)
- GRIN3A (glutamate ionotropic receptor NMDA type subunit 3A)
- HAP1 (huntingtin associated protein 1)
- HIP1 (huntingtin interacting protein 1)
- HIP1R (huntingtin interacting protein 1 related)
- HTT (huntingtin)
- IFT57 (intraflagellar transport 57)
- JUN (Jun proto-oncogene, AP-1 transcription factor subunit)
- KALRN (kalirin RhoGEF kinase)
- MAP2K4 (mitogen-activated protein kinase kinase 4)
- MAP2K7 (mitogen-activated protein kinase kinase 7)
- MAP3K10 (mitogen-activated protein kinase kinase kinase 10)
- MAPK9 (mitogen-activated protein kinase 9)
- OPTN (optineurin)
- PACSIN1 (protein kinase C and casein kinase substrate in neurons 1)
- RAB8A (RAB8A, member RAS oncogene family)
- RAC1 (Rac family small GTPase 1)
- RAC2 (Rac family small GTPase 2)
- RHOG (ras homolog family member G)
- RHOJ (ras homolog family member J)
- RHOQ (ras homolog family member Q)
- SH3GL3 (SH3 domain containing GRB2 like 3, endophilin A3)
- SP1 (Sp1 transcription factor)
- SYNJ1 (synaptojanin 1)
- TAF4 (TATA-box binding protein associated factor 4)
- TBP (TATA-box binding protein)
- TP53 (tumor protein p53)
- TP63 (tumor protein p63)
- TP73 (tumor protein p73)
- TUBB (tubulin beta class I)
- TUBB1 (tubulin beta 1 class VI)
- TUBB2A (tubulin beta 2A class IIa)
- TUBB2B (tubulin beta 2B class IIb)
- TUBB3 (tubulin beta 3 class III)
- TUBB4A (tubulin beta 4A class IVa)
- TUBB4B (tubulin beta 4B class IVb)
- TUBB6 (tubulin beta 6 class V)
- TUBB8 (tubulin beta 8 class VIII)
- WASL (WASP like actin nucleation promoting factor)

Link: http://www.pantherdb.org/pathway/pathDetail.do?clsAccession=P00029
